EIF2AK2 (eukaryotic translation initiation factor 2 alpha kinase 2)
Homo sapiens, KEA3, PTMsigDB library

Content: substrates from PTMsigDB

Substrates (6):
- CDK1 (cyclin dependent kinase 1)
- EIF2AK2 (eukaryotic translation initiation factor 2 alpha kinase 2)
- EIF2S1 (eukaryotic translation initiation factor 2 subunit alpha)
- MAPT (microtubule associated protein tau)
- PPP2R5A (protein phosphatase 2 regulatory subunit B'alpha)
- TP53 (tumor protein p53)
